Factor: LEF1 (lymphoid enhancer binding factor 1) (part 2 of 3)
Species: Homo sapiens
Database: GTRD 20.06
Method: at least one ChIP-seq meta-cluster of the factor in the promoter, -1000 to +100 bp from the transcription start site

Bound genes, continued:
ENSG00000259788, ENSG00000259826, ENSG00000259827, ENSG00000260018, ENSG00000260093, ENSG00000260101, ENSG00000260148, ENSG00000260170, ENSG00000260219, ENSG00000260342, ENSG00000260352, ENSG00000260430, ENSG00000260475, ENSG00000260493, ENSG00000260526, ENSG00000260565, ENSG00000260624, ENSG00000260641, ENSG00000260657, ENSG00000260702, ENSG00000260714, ENSG00000260729, ENSG00000260742, ENSG00000260774, ENSG00000260806,
ENSG00000260874, ENSG00000260927, ENSG00000260944, ENSG00000261002, ENSG00000261029, ENSG00000261067, ENSG00000261147, ENSG00000261235, ENSG00000261423, ENSG00000261431, ENSG00000261485, ENSG00000261575, ENSG00000261595, ENSG00000261717, ENSG00000261832, ENSG00000261884, ENSG00000261886, ENSG00000262001, ENSG00000262099, ENSG00000262302, ENSG00000262304, ENSG00000262481, ENSG00000262583, ENSG00000262587, ENSG00000262633,
ENSG00000263146, ENSG00000263212, ENSG00000263307, ENSG00000263627, ENSG00000263963, ENSG00000264538, ENSG00000264545, ENSG00000264668, ENSG00000264772, ENSG00000264920, ENSG00000265008, ENSG00000265257, ENSG00000265342, ENSG00000265888, ENSG00000266202, ENSG00000266282, ENSG00000266929, ENSG00000267001, ENSG00000267059, ENSG00000267110, ENSG00000267120, ENSG00000267140, ENSG00000267146, ENSG00000267147, ENSG00000267174,
ENSG00000267261, ENSG00000267265, ENSG00000267278, ENSG00000267314, ENSG00000267321, ENSG00000267322, ENSG00000267324, ENSG00000267334, ENSG00000267335, ENSG00000267395, ENSG00000267416, ENSG00000267475, ENSG00000267518, ENSG00000267530, ENSG00000267598, ENSG00000267642, ENSG00000267662, ENSG00000267699, ENSG00000267737, ENSG00000267740, ENSG00000267750, ENSG00000267751, ENSG00000267827, ENSG00000267858, ENSG00000267952,
ENSG00000268107, ENSG00000268133, ENSG00000268173, ENSG00000268400, ENSG00000268643, ENSG00000268790, ENSG00000268870, ENSG00000269019, ENSG00000269038, ENSG00000269307, ENSG00000269388, ENSG00000269580, ENSG00000269590, ENSG00000269859, ENSG00000269921, ENSG00000269961, ENSG00000270024, ENSG00000270177, ENSG00000270344, ENSG00000270419, ENSG00000270607, ENSG00000270673, ENSG00000270761, ENSG00000271002, ENSG00000271040,
ENSG00000271099, ENSG00000271109, ENSG00000271200, ENSG00000271335, ENSG00000271361, ENSG00000271414, ENSG00000271495, ENSG00000271680, ENSG00000271707, ENSG00000271779, ENSG00000271784, ENSG00000271849, ENSG00000271855, ENSG00000271888, ENSG00000271938, ENSG00000271949, ENSG00000272057, ENSG00000272104, ENSG00000272145, ENSG00000272146, ENSG00000272162, ENSG00000272170, ENSG00000272172, ENSG00000272192, ENSG00000272205,
ENSG00000272273, ENSG00000272410, ENSG00000272438, ENSG00000272459, ENSG00000272523, ENSG00000272525, ENSG00000272556, ENSG00000272562, ENSG00000272617, ENSG00000272645, ENSG00000272657, ENSG00000272662, ENSG00000272677, ENSG00000272721, ENSG00000272734, ENSG00000272741, ENSG00000272752, ENSG00000272772, ENSG00000272853, ENSG00000272888, ENSG00000272894, ENSG00000272896, ENSG00000272916, ENSG00000272931, ENSG00000272969,
ENSG00000272980, ENSG00000273154, ENSG00000273184, ENSG00000273217, ENSG00000273249, ENSG00000273257, ENSG00000273269, ENSG00000273299, ENSG00000273340, ENSG00000273432, ENSG00000273537, ENSG00000273596, ENSG00000273674, ENSG00000273734, ENSG00000274310, ENSG00000274322, ENSG00000274760, ENSG00000274922, ENSG00000275294, ENSG00000276528, ENSG00000277108, ENSG00000277142, ENSG00000277427, ENSG00000277444, ENSG00000277460,
ENSG00000277602, ENSG00000277830, ENSG00000278013, ENSG00000278791, ENSG00000278922, ENSG00000278952, ENSG00000278962, ENSG00000279126, ENSG00000279140, ENSG00000279160, ENSG00000279164, ENSG00000279227, ENSG00000279237, ENSG00000279257, ENSG00000279259, ENSG00000279306, ENSG00000279329, ENSG00000279393, ENSG00000279407, ENSG00000279491, ENSG00000279539, ENSG00000279584, ENSG00000279613, ENSG00000279673, ENSG00000279692,
ENSG00000279744, ENSG00000279753, ENSG00000279781, ENSG00000279799, ENSG00000279840, ENSG00000279879, ENSG00000279886, ENSG00000279901, ENSG00000279956, ENSG00000280040, ENSG00000280077, ENSG00000280129, ENSG00000280161, ENSG00000280186, ENSG00000280187, ENSG00000280233, ENSG00000280247, ENSG00000280262, ENSG00000280277, ENSG00000280303, ENSG00000280326, ENSG00000280367, ENSG00000280417, ENSG00000280717, ENSG00000280852,
ENSG00000280890, ENSG00000280893, ENSG00000280987, ENSG00000281010, ENSG00000281501, ENSG00000281938, ENSG00000282413, ENSG00000282527, ENSG00000282682, ENSG00000282827, ENSG00000282836, ENSG00000282996, ENSG00000283208, ENSG00000283321, ENSG00000283411, ENSG00000283563, ENSG00000283580, ENSG00000283590, ENTPD1-AS1, ENTPD3-AS1, ENTPD4, ENTPD5, ENTPD6, ENTPD7, ENTPD8,
ENTREP2, ENY2, EP300, EP300-AS1, EP400, EP400P1, EPB41, EPB41L2, EPB41L3, EPB41L4B, EPB42, EPC1, EPC1-AS1, EPCIP-AS1, EPG5, EPHA1, EPHA2, EPHA4, EPHA6, EPHB2, EPHB3, EPHB4, EPHB6, EPHX1, EPHX2,
EPHX3, EPIC1, EPM2A, EPM2A-DT, EPM2AIP1, EPN1, EPOR, EPPK1, EPRS1, EPS15L1, EPS8, EPS8L1, ERAP2, ERBB3, ERBIN, ERC1, ERC2, ERCC1, ERCC3, ERCC4, ERCC6L2, ERCC6L2-AS1, ERF, ERGIC1, ERGIC3,
ERI1, ERI2, ERLEC1, ERLIN1, ERLIN2, ERMAP, ERMARD, ERN1, ERO1A, ERO1B, ERP27, ERP29, ERP44, ERRFI1, ERVE-5, ESCO1, ESCO2, ESRP1, ESRP2, ESRRA, ESS2, ESYT2, ETAA1, ETF1, ETFA,
ETFBKMT, ETS1, ETS2, ETV4, ETV5, ETV6, EVA1A, EVI5, EVI5L, EVPLL, EVX1, EXD2, EXD3, EXOC1, EXOC2, EXOC4, EXOC5, EXOC7, EXOC8, EXOSC2, EXOSC3, EXOSC4, EXOSC5, EXOSC7, EXOSC9,
EXT1, EXT2, EXTL3, EXTL3-AS1, EYA3, EZH1, EZH2, EZR-AS1, F11R, FA2H, FAABTP, FAAP24, FABP5P3, FADD, FADS2, FAF1, FAF2, FAH, FAHD1, FAHD2A, FAIM, FALEC, FAM111A, FAM114A1, FAM117A,
FAM117B, FAM120B, FAM131A, FAM131B-AS2, FAM131C, FAM133B, FAM135A, FAM13A, FAM13B, FAM149A, FAM149B1, FAM151B, FAM151B-DT, FAM162A, FAM168B, FAM169A, FAM174A, FAM174A-DT, FAM174B, FAM174C, FAM178B, FAM185A, FAM187A, FAM193A, FAM193B,
FAM199X, FAM204A, FAM216A, FAM217B, FAM219A, FAM21EP, FAM220A, FAM222A, FAM222A-AS1, FAM222B, FAM227B, FAM228B, FAM234B, FAM241B, FAM32A, FAM3A, FAM3C, FAM47E, FAM47E-STBD1, FAM76A, FAM76B, FAM78B, FAM81A, FAM86B1, FAM86B3P,
FAM86C2P, FAM86DP, FAM86EP, FAM86FP, FAM86HP, FAM86JP, FAM86KP, FAM89A, FAM89B, FAM91A1, FAN1, FANCA, FANCE, FANCG, FANCI, FANCL, FANK1, FAR1, FARP2, FARS2, FARSA, FASN, FASTK, FASTKD5, FAT1,
FBF1, FBH1, FBL, FBLN1, FBLN2, FBN2, FBN3, FBP1, FBRS, FBXL12, FBXL13, FBXL14, FBXL18, FBXL19, FBXL20, FBXL4, FBXL5, FBXL6, FBXL7, FBXL8, FBXL9P, FBXO10, FBXO11, FBXO15, FBXO21,
FBXO22, FBXO24, FBXO25, FBXO28, FBXO30, FBXO31, FBXO32, FBXO34, FBXO34-AS1, FBXO38, FBXO41, FBXO42, FBXO46, FBXO5, FBXO6, FBXO8, FBXO9, FBXW11, FBXW7, FCHO1, FCHSD1, FCHSD2, FCRLB, FCSK, FDFT1,
FDPS, FDXACB1, FDXR, FECH, FEM1A, FEM1B, FEM1C, FEN1, FENDRR, FER, FERRY3, FES, FGD4, FGD5-AS1, FGD6, FGF14-AS2, FGF14-IT1, FGF18, FGF20, FGF22, FGFR1, FGFR2, FGFR4, FH, FHIP1A,
FHIP1A-DT, FHIP1B, FHIP2A, FHL2, FHL3, FHOD1, FIBP, FICD, FIGNL1, FIS1, FIZ1, FJX1, FKBP14, FKBP15, FKBP1A, FKBP2, FKBP3, FKBP4, FKBP5, FKBP8, FKTN, FKTN-AS1, FLAD1, FLG-AS1, FLJ13224,
FLJ30679, FLNA, FLNB, FLNC-AS1, FLOT1, FLVCR2, FLVCR2-AS1, FLYWCH1, FLYWCH2, FMNL3, FN3K, FNBP1, FNBP1L, FNDC3A, FNIP1, FNTA, FNTB, FO704657.1, FOCAD-AS1, FOS, FOSB, FOSL1, FOSL2, FOXA3, FOXD1,
FOXF1, FOXJ2, FOXJ3, FOXK1, FOXK2, FOXM1, FOXN2, FOXN3, FOXN3-AS1, FOXO1, FOXP1, FOXRED1, FOXRED2, FPR1, FRAT2, FREM3, FRG1, FRG1-DT, FRMD4B, FRMD5, FRMD8, FRRS1L, FRS2, FRS3, FRYL,
FSCN1, FSD1L, FSIP1, FST, FSTL1, FSTL3, FTH1, FTO, FTSJ1, FUBP1, FUCA1, FUCA2, FUS, FXYD6, FXYD6-FXYD2, FYTTD1, FZD3, FZD5, FZD7, FZD8, FZD9, FZR1, G2E3, G3BP1, G3BP2,
GAA, GAB2, GAB3, GABARAP, GABARAPL1, GABRB2, GABRB3, GABRE, GADD45A, GADD45B, GADD45GIP1, GAK, GAL, GAL3ST4, GALE, GALK2, GALNS, GALNT1, GALNT10, GALNT11, GALNT18, GALNT2, GALNT3, GALNT4, GALNT6,
GALNT7-DT, GALNTL5, GALT, GAN, GANC, GAPLINC, GAPVD1, GAR1, GAR1-DT, GAREM1, GAREM2, GARIN5A, GARNL3, GART, GAS2L1, GAS5, GAS7, GATA4, GATAD2A, GATC, GATD1, GATD1-DT, GBA1, GBA1LP, GBA2,
GCAT, GCC1, GCC2, GCC2-AS1, GCDH, GCFC2, GCHFR, GCK, GCLM, GCNT1, GCOM1, GCSH, GDAP1, GDAP2, GDE1, GDF11, GDF5, GDF6, GDI2, GDNF, GDPD3, GDPGP1, GEM, GEMIN6, GEMIN7,
GET4, GFER, GFI1B, GFM2, GFOD2, GFOD3P, GFPT1, GFRA2, GGA1, GGA3, GGACT, GGCX, GGH, GGNBP2, GGPS1, GID4, GID8, GIGYF2, GINM1, GINS2, GINS3, GINS4, GIPC1, GIPC2, GIT1,
GIT2, GJB6, GJC1, GK5, GLB1, GLB1L2, GLCE, GLDN, GLI3, GLI4, GLO1, GLRX2, GLRX3, GLRX3P1, GLRX5, GLT8D1, GLTC1, GLTP, GLUD1, GLUD1P3, GLUD2, GLYR1, GM2A, GMDS, GMDS-DT,
GMEB1, GMEB2, GMFB, GMIP, GMPPB, GMPS, GNA11, GNA12, GNA13, GNA14, GNA15-DT, GNAI1, GNAI2, GNAL, GNAQ, GNAS, GNB1L, GNB2, GNG5, GNG7, GNL3, GNL3LP1, GNPDA1, GNPNAT1, GNPTAB,
GNPTG, GNS, GOLGA1, GOLGA2, GOLGA3, GOLGA4, GOLGA5, GOLGA6L2, GOLGA6L7, GOLGA7, GOLGA7B, GOLGA7B-DT, GOLGA8A, GOLT1B, GON4L, GON7, GOPC, GORASP2, GOSR2, GOT1, GOT1-DT, GOT2, GP6, GPAM, GPAT4,
GPATCH2L, GPATCH8, GPBP1, GPC1, GPC2, GPC5, GPC6-AS1, GPCPD1, GPD1L, GPD2, GPHN, GPI, GPKOW, GPN3, GPR108, GPR137, GPR137C, GPR146, GPR155, GPR160, GPR176, GPR176-DT, GPR180, GPR199P, GPR3,
GPS1, GPSM3, GPT2, GPX1, GPX7, GRAMD1C, GRAP2, GRB2, GRHL1, GRHL3, GRIK1-AS3, GRIK4, GRIN1, GRINA, GRK2, GRK4, GRK5, GRM4, GRM8, GRPEL1, GRSF1, GS1-24F4.2, GSE1, GSK3A, GSK3B,
GSK3B-DT, GSKIP, GSN, GSPT1, GSR, GSTA4, GSTK1, GSTO1, GSTP1, GSTZ1, GTF2A1, GTF2A1-AS1, GTF2E2, GTF2H1, GTF2H3, GTF2H4, GTF2I, GTF2IP12, GTF2IRD1P1, GTF3A, GTF3C1, GTF3C3, GTF3C4, GTPBP1, GTPBP2,
GTPBP3, GTPBP8, GUCD1, GUCY1A1, GUCY1B1, GUF1, GUK1, GULP1, GUSB, GUSBP11, GVQW3, GXYLT1, GYG1, GYPA, GYPB, GYPE, GZF1, H2AC11, H2AC14, H2AC20, H2AC21, H2AC25, H2AZ1, H2AZ2, H2AZ2-DT,
H2BC11, H2BC14, H2BC15, H2BC18, H2BC21, H2BC26, H2BC5, H3-3A, H3-3B, H3C9P, H4C16, H4C2, H4C3, HAAO, HABP4, HACD3, HACE1, HACL1, HADHA, HADHB, HAGLR, HAND2, HAND2-AS1, HAPSTR1, HAS2-AS1,
HAS3, HASPIN, HAT1, HAUS1, HAUS3, HAUS4, HAUS5, HAUS5-DT, HAUS6, HAUS8, HAVCR2, HAX1, HBD, HBP1, HCFC1R1, HCG25, HCG27, HCN3, HCP5, HDAC1, HDAC11, HDAC11-AS1, HDAC2, HDAC4, HDAC4-AS1,
HDAC5, HDAC6, HDAC8, HDAC9, HDDC2, HDGF, HDGFL3, HDHD2, HDIP1, HDLBP, HEATR3, HEATR5A, HEATR5A-DT, HEBP2, HECTD4, HECW2, HECW2-AS1, HEG1, HELLS, HEMGN, HENMT1, HERC1, HERC4, HERC5, HERPUD1,
HERPUD2, HERPUD2-AS1, HES1, HES4, HES6, HESX1, HEXA, HEXA-AS1, HEXB, HEXD, HEXIM1, HEXIM2, HEY1, HEY2, HEY2-AS1, HGH1, HGS, HGSNAT, HIBADH, HID1, HIF1A, HIF1AN, HIF3A, HIKESHI, HILPDA,
HILPDA-AS1, HINFP, HINT1, HINT3, HIP1, HIPK1, HIPK1-AS1, HIPK3, HIRA, HIRIP3, HISLA, HIVEP1, HIVEP3, HK1, HK2, HK2-DT, HLA-DMA, HLA-F, HLA-F-AS1, HLA-L, HLCS, HLCS-AS1, HLF, HLTF, HLX,
HM13, HM13-AS1, HMBOX1, HMBS, HMCES, HMG20A, HMG20B, HMGA1, HMGB1, HMGB3P22, HMGCR, HMGCS1, HMGN1, HMGN3, HMGXB3, HMOX2, HMX1, HMX3, HNF4G, HNRNPA0, HNRNPA1, HNRNPA2B1, HNRNPA3, HNRNPAB, HNRNPD,
HNRNPDL, HNRNPF, HNRNPL, HNRNPLL, HNRNPM, HNRNPR, HNRNPU, HNRNPUL1, HNRNPUL2, HNRNPUL2-BSCL2, HOMER1, HOMER3, HOOK2, HOOK3, HOTAIRM1, HOXA1, HOXA10, HOXA4, HOXB3, HOXB4, HOXC13, HOXD1, HOXD11, HOXD13, HOXD3,
HOXD8, HPAT5, HPCAL1, HPCAL4, HPF1, HPN, HPS1, HPS4, HPS5, HRAS, HROB, HS1BP3, HS2ST1, HS3ST3A1, HS3ST3B1, HS6ST1, HS6ST3, HSBP1, HSBP1L1, HSD11B1L, HSD17B10, HSD17B12, HSD17B6, HSDL1, HSDL2,
HSF1, HSF2BP, HSP90AA1, HSP90AB1, HSP90B1, HSPA12A, HSPA12A-AS1, HSPA14, HSPA1B, HSPA4, HSPA4L, HSPA5, HSPA5-DT, HSPA6, HSPA8, HSPA8P15, HSPB1, HSPB6, HSPB9, HSPBP1, HSPD1, HSPE1, HSPE1-MOB4, HSPG2, HTD2,
HTR5A, HTR7, HTRA2, HTRA3, HUS1, HUWE1, HYAL2, HYAL3, HYKK, HYOU1, IARS1, IARS2, IBA57, IBA57-DT, IBTK, ICAM2, ICAM3, ID1, ID2, ID2-AS1, IDH1, IDH1-AS1, IDH2, IDH3A, IDH3G,
IDI1, IDS, IER2, IER5, IER5L, IFFO2, IFIT5, IFNAR1, IFNAR2, IFNLR1, IFRD1, IFRD2, IFT122, IFT140, IFT172, IFT20, IFT25, IFT27, IFT38, IFT52, IFT56, IGDCC3, IGFBP2, IGFBP3, IGFBP7,
IGFBPL1, IGFLR1, IGHMBP2, IGSF3, IGSF8, IGSF9, IGSF9B, IKBIP, IKBKG, IKZF1, IKZF2, IKZF3, IKZF5, IL10RA, IL12A-AS1, IL13RA1, IL15RA, IL17D, IL17RA, IL17RB, IL1R1, IL1RAP, IL20RA, IL23A, IL2RB,
IL40, IL4I1, IL5, ILDR2, ILF2, ILF3, ILF3-DT, ILK, ILKAP, IMMP2L, IMMT, IMPA1, IMPA2, IMPACT, IMPDH1, IMPDH2, INAFM1, INAVA, INCENP, INF2, ING1, ING2, ING2-DT, ING3, ING5,
INHA, INKA2, INKA2-AS1, INO80B, INO80B-WBP1, INO80C, INO80E, INPP4A, INPP5A, INPP5B, INPP5F, INPP5K, INSIG1, INSIG1-DT, INSIG2, INSM2, INSR, INSYN2A, INTS10, INTS11, INTS14, INTS15, INTS3, INTS4, INTS5,
INTS6, INTS6-AS1, INTS7, INTS9, INVS, IP6K1, IP6K2, IPO11, IPO13, IPO5, IPO7, IPO9, IPO9-AS1, IPPK, IQANK1, IQCB1, IQCC, IQCH, IQCH-AS1, IQCK, IQCN, IQGAP1, IQSEC1, IQSEC2, IQUB,
IRAG1, IRAK4, IRF1, IRF2, IRF2-DT, IRF2BP2, IRF2BPL, IRF3, IRF6, IRGQ, IRS2, IRX3, IRX5, IRX6, ISCA1, ISG15, ISG20, ISLR2, ISM2, ISOC1, IST1, ISY1, ISY1-RAB43, ISYNA1, ITFG2,
ITFG2-AS1, ITGA2, ITGA2B, ITGA3, ITGA5, ITGA7, ITGA9-AS1, ITGAE, ITGB1, ITGB1-DT, ITGB1BP1, ITGB2, ITGB3BP, ITGB4, ITGB5, ITK, ITM2B, ITM2C, ITPA, ITPK1, ITPR2, ITPRID1, ITPRID2, ITSN1, IVD,
IZUMO4, JADE1, JAG1, JAK1, JAKMIP1, JAKMIP1-DT, JARID2, JDP2, JMJD6, JMJD8, JMY, JOSD1, JOSD2, JPH1, JPT1, JPT2, JRKL, JSRP1, JTB, JTB-DT, JUN, JUNB, JUND, JUP, KANK1,
KANK2, KANK3, KANSL1, KANSL1-AS1, KANSL1L, KANSL3, KANTR, KARS1, KAT14, KAT2A, KAT5, KAT6A, KAT6B, KAT7, KAT8, KATNB1, KATNIP, KAZALD1, KAZALD1-DT, KAZN, KBTBD11, KBTBD11-AS1, KBTBD11-OT1, KBTBD2, KBTBD3,
KBTBD4, KBTBD6, KBTBD6-DT, KBTBD7, KBTBD8, KCMF1, KCNH1, KCNH2, KCNH3, KCNH5, KCNIP2, KCNIP2-AS1, KCNIP3, KCNJ11, KCNJ2, KCNJ2-AS1, KCNJ6, KCNK1, KCNK2, KCNK3, KCNK5, KCNN2, KCNQ4, KCNT1, KCTD10,
KCTD11, KCTD13, KCTD16, KCTD18, KCTD21, KCTD21-AS1, KCTD3, KCTD5, KCTD6, KCTD9, KDELR1, KDF1, KDM1A, KDM1B, KDM2A, KDM3A, KDM3B, KDM4B, KDM5C, KDM7A, KDM7A-DT, KDM8, KDSR, KHDRBS1, KHK,
KHNYN, KHSRP, KIAA0319, KIAA0319L, KIAA0513, KIAA1143, KIAA1328, KIAA1586, KIAA1614, KIF13A, KIF13B, KIF15, KIF18A, KIF18B, KIF1B, KIF20A, KIF21A, KIF21B, KIF22, KIF26B-AS1, KIF27, KIF2A, KIF2C, KIF3B, KIF4A,
KIF9, KIFBP, KIFC3, KIN, KIRREL2, KIT, KIZ, KLC3, KLC4, KLF1, KLF10, KLF11, KLF15, KLF16, KLF2, KLF2-DT, KLF3, KLF4, KLF6, KLHDC10, KLHDC2, KLHDC3, KLHDC4, KLHDC8B, KLHDC9,
KLHL11, KLHL12, KLHL18, KLHL20, KLHL21, KLHL25, KLHL26, KLHL27, KLHL28, KLHL4, KLHL5, KLHL7, KLHL8, KLK10, KLK6, KLKB1, KLKP1, KMT2A, KMT2B, KMT2C, KMT2D, KMT5A, KMT5B, KMT5C, KNOP1,
KNTC1, KPNA1, KPNA2, KPNA4, KPNB1, KPNB1-DT, KRABD5, KRAS, KREMEN1, KRI1, KRT18, KRT19, KRT7, KRT8, KRT80, KRTAP2-4, KRTAP3-1, KRTCAP3, KTN1, KTN1-AS1, KXD1, KYAT1, L2HGDH, L3MBTL2, LACTB,
LACTB2-AS1, LAD1, LAMA3, LAMA5, LAMB1, LAMC2, LAMP1, LAMP3, LAMTOR1, LAMTOR2, LAMTOR3, LANCL2, LARGE1, LARGE2, LARP1, LARP4, LARP4B, LARP6, LARP7, LARS2, LASP1, LBHD1, LBR, LCMT1, LCMT1-AS1,
LCORL, LDAF1, LDB1, LDHD, LDLRAP1, LEF1, LEF1-AS1, LEMD1, LEMD2, LEMD3, LENG1, LENG8, LENG8-AS1, LENG9, LEO1, LEPR, LEPROTL1, LETM1, LFNG, LGALSL, LGMN, LGR5, LHCGR, LHPP, LHX4,
LHX6, LIAT1, LIFR-AS1, LIG1, LIG3, LIMA1, LIMK1, LIMK2, LIN37, LIN54, LIN7C, LIN9, LINC00112, LINC00261, LINC00310, LINC00479, LINC00554, LINC00620, LINC00665, LINC00682, LINC00838, LINC00862, LINC00881, LINC00886, LINC00898,
LINC00941, LINC00958, LINC01003, LINC01101, LINC01124, LINC01126, LINC01128, LINC01132, LINC01144, LINC01152, LINC01270, LINC01275, LINC01291, LINC01293, LINC01315, LINC01366, LINC01409, LINC01431, LINC01433, LINC01508, LINC01511, LINC01535, LINC01547, LINC01549, LINC01569,
LINC01607, LINC01623, LINC01629, LINC01748, LINC01775, LINC01778, LINC01780, LINC01816, LINC01852, LINC01962, LINC01970, LINC02028, LINC02166, LINC02202, LINC02243, LINC02288, LINC02321, LINC02325, LINC02352, LINC02356, LINC02361, LINC02366, LINC02408, LINC02418, LINC02453,
LINC02482, LINC02614, LINC02709, LINC02751, LINC02772, LINC02777, LINC02800, LINC02863, LINC02965, LINC02971, LINC02980, LINC02983, LINC02990, LINC03008, LINC03009, LINC03011, LINC03017, LINC03100, LINC03143, LINC03146, LINC03227, LINS1, LIPA, LIPE, LIPT2,
LIPT2-AS1, LITAF, LITATS1, LIX1L-AS1, LLGL1, LLGL2, LMAN1, LMAN1L, LMAN2L, LMBR1, LMBRD2, LMCD1, LMF1, LMLN, LMNA, LMNB1, LMNB1-DT, LMO2, LMO4, LMO7, LMTK3, LNC-LBCS, LNCATV, LNCMB1, LNCOC1,
LNP1, LNPEP, LOC100131496, LOC100288637, LOC100289230, LOC100505942, LOC100506235, LOC100507053, LOC100507250, LOC100631243, LOC100652758, LOC101926907, LOC101927018, LOC101927572, LOC101927609, LOC101927687, LOC101927702, LOC101927993, LOC101928053, LOC101928450, LOC101928525, LOC101929270, LOC101929566, LOC101929609, LOC102546299,
LOC102723324, LOC105274304, LOC105370532, LOC105370921, LOC105371062, LOC105371083, LOC105371240, LOC105371430, LOC105371574, LOC105371773, LOC105372165, LOC105372295, LOC105372430, LOC105372480, LOC105372738, LOC105373418, LOC105375483, LOC105376892, LOC105379327, LOC107984948, LOC107985532, LOC112268411, LOC124900179, LOC124900275, LOC124900372,
LOC124900414, LOC124901355, LOC124901582, LOC124902453, LOC124902769, LOC124903629, LOC124903852, LOC124904048, LOC124904154, LOC124904522, LOC124904544, LOC124904795, LOC124904890, LOC124904917, LOC124905119, LOC124906346, LOC124906348, LOC124906892, LOC124907725, LOC124907880, LOC124907890, LOC127814295, LOC388282, LOC390332, LOC729732,
LOC730098, LONP1, LONRF1, LOXL2, LPAR1, LPCAT3, LPCAT4, LPIN2, LPXN, LRATD2, LRCH1, LRCH4, LRIG1, LRIG2, LRIG2-DT, LRMDA, LRP2BP, LRP3, LRP4, LRP6, LRP8, LRRC1, LRRC10B, LRRC14, LRRC17,
LRRC2, LRRC23, LRRC27, LRRC28, LRRC37A5P, LRRC40, LRRC42, LRRC45, LRRC4C, LRRC51, LRRC56, LRRC59, LRRC75B, LRRC8A, LRRC8C, LRRC8C-DT, LRRC8D, LRRC8E, LRRFIP2, LRSAM1, LRWD1, LSM1, LSM10, LSM11, LSM14A,
LSM14B, LSM2, LSM3, LSM4, LSM5, LSM8, LSR, LSS, LTAP1, LTBP2, LTBP3, LTBP4, LTN1, LTV1, LUC7L, LUC7L3, LURAP1L-AS1, LUZP1, LUZP2, LY6K, LYL1, LYNX1, LYPD3, LYPD5, LYPD6,
LYPD6B, LYPLA1, LYRM4, LYRM7, LYRM9, LYSET, LYSMD1, LYSMD3, LYSMD4, LZTR1, LZTS3, MACF1, MACIR, MACROD1, MACROH2A1, MAD1L1, MAD2L1, MAD2L1BP, MAD2L2, MADD, MAEA, MAF1, MAFA, MAFF, MAFG,
MAFK, MAFTRR, MAGI1, MAGI2, MAGI2-AS3, MAGI3, MAGIX, MAGOH, MAGOH-DT, MAK, MAK16, MALAT1, MALL, MALT1, MALT1-AS1, MAML1, MAML3, MAN1A2, MAN2A1, MAN2B1, MAN2B2, MANF, MAP1LC3B, MAP1S, MAP2,
MAP2K2, MAP2K3, MAP2K7, MAP3K10, MAP3K12, MAP3K14, MAP3K2, MAP3K2-DT, MAP3K21, MAP3K6, MAP4, MAP4K1, MAP4K2, MAP4K3-DT, MAP4K5, MAP7, MAP7-AS1, MAP7D1, MAPK1, MAPK10, MAPK12, MAPK14, MAPK15, MAPK1IP1L, MAPK3,
MAPK6, MAPK6-DT, MAPK7, MAPK8, MAPK8IP3, MAPK9, MAPK9-DT, MAPKAP1, MAPKAPK2, MAPKAPK3, MAPKAPK5, MAPKAPK5-AS1, MAPKBP1, MAPRE2, MAPT, MARCHF10, MARCHF10-AS1, MARCHF2, MARCHF3, MARCHF4, MARCHF5, MARCHF7, MARCKSL1, MARF1, MARK1,
MARK2, MARK4, MARS1, MARS2, MARVELD2, MAST2, MAST3, MAST4, MASTL, MAT2A, MAT2B, MATR3, MAU2, MAZ, MBD1, MBD2, MBD3, MBD3L1, MBD4, MBD5, MBD6, MBNL1, MBNL3, MBOAT7, MBTD1,
MBTPS1, MC5R, MCAT, MCHR2-AS1, MCL1, MCM10, MCM3AP-AS1, MCM4, MCM5, MCM6, MCM7, MCM8-AS1, MCMBP, MCOLN1, MCOLN3, MCRIP2, MCU, MDFIC, MDGA1, MDH1, MDK, MDM2, MDM4, ME2, MEA1,
MEAF6, MEAK7, MECOM, MECR, MED1, MED10, MED12, MED12L, MED13, MED13L, MED15, MED17, MED19, MED21, MED23, MED24, MED26, MED27, MED28, MED28-DT, MED29, MED30, MED31, MED7, MEDAG,
MEF2A, MEF2C-AS1, MEF2D, MEGF6, MEGF8, MEGF9, MELK, MEMO1, MEN1, MEPCE, MERTK, MESD, MESP1, MEST, MET, METAP1, METAP1D, METAP2, Metazoa_SRP, METRNL, METTL13, METTL15, METTL21A, METTL22, METTL23,
METTL24, METTL26, METTL2B, METTL8, METTL9, MEX3A, MEX3B, MEX3C, MFAP1, MFF, MFF-DT, MFHAS1, MFN2, MFSD1, MFSD11, MFSD12, MFSD2A, MFSD8, MGAT1, MGAT4B, MGAT5B, MGC16275, MGMT, MGRN1, MHENCR,
MIA2, MIA2-AS1, MIA3, MICA, MICAL2, MICALL1, MICALL2, MICB, MICOS13, MICU1, MIDEAS, MIDEAS-AS1, MIDN, MIEN1, MIER1, MIER2, MIER3, MIF4GD, MIF4GD-DT, MIGA1, MIGA2, MIIP, MILIP, MIMS1, MIMS2,
MINDY1, MINDY2, MINDY2-DT, MINK1, MINPP1, MIOS, MIPOL1, MIR1205, MIR1225, MIR1231, MIR1289-1, MIR1302-3, MIR130AHG, MIR135B, MIR141, MIR1538, MIR17HG, MIR200C, MIR200CHG, MIR205HG, MIR210, MIR210HG, MIR22HG, MIR301B, MIR302A,
MIR302C, MIR302CHG, MIR302D, MIR3178, MIR3180-4, MIR3180-5, MIR3181, MIR3188, MIR3190, MIR3197, MIR320A, MIR34B, MIR34C, MIR3659HG, MIR367, MIR3678, MIR3681HG, MIR378D2HG, MIR3913-1, MIR3926-2, MIR4259, MIR4434, MIR4441, MIR4449, MIR4453HG,
MIR4470, MIR4477A, MIR4488, MIR4492, MIR4512, MIR4515, MIR4519, MIR4522, MIR4638, MIR4645, MIR4664, MIR4672, MIR4674, MIR4716, MIR4726, MIR4733, MIR4754, MIR4766, MIR4999, MIR5087, MIR5188, MIR5189, MIR548AL, MIR548AW, MIR5695,
MIR574, MIR584, MIR596, MIR6090, MIR615, MIR638, MIR6781, MIR6853, MIR762HG, MIS12, MITD1, MITF, MIX23, MKI67, MKKS, MKLN1, MKLN1-AS, MKNK1, MKNK2, MKRN2, MKS1, MKX, MLEC, MLF2, MLH1,
MLH3, MLLT1, MLLT10, MLST8, MLX, MLXIP, MLXIPL, MLYCD, MMD, MME, MMP15, MMP16, MMP19, MMP23B, MMRN2, MMS19, MND1, MNS1, MNT, MNX1, MOAP1, MOB1A, MOB1B, MOB3A, MOB4,
MOBP, MOK, MON1B, MORC3, MORF4L1, MORN1, MORN2, MORN4, MOSPD1, MOV10L1, MPC2, MPDZ, MPHOSPH6, MPHOSPH9, MPI, MPLKIP, MPND, MPPE1, MPRIP, MPV17L2, MPZL2, MRAP2, MRAS, MRFAP1, MRFAP1L1,
MRFAP1L2, MRGBP, MRM1, MRM2, MROH1, MROH6, MROH8, MRPL11, MRPL13, MRPL15, MRPL17, MRPL19, MRPL2, MRPL20, MRPL20-AS1, MRPL21, MRPL24, MRPL27, MRPL30, MRPL32, MRPL34, MRPL37, MRPL38, MRPL39, MRPL40,
MRPL41, MRPL42, MRPL44, MRPL45, MRPL48, MRPL51, MRPL52, MRPL54, MRPL55, MRPL9, MRPS10, MRPS12, MRPS14, MRPS15, MRPS17, MRPS18B, MRPS2, MRPS22, MRPS23, MRPS25, MRPS27, MRPS33, MRPS34, MRPS6, MRPS7,
MRTFA, MRTFB, MRTO4, MSANTD2, MSANTD2-AS1, MSH2, MSH3, MSH5, MSH5-SAPCD1, MSH6, MSI1, MSI2, MSL1, MSN, MSRB1, MSRB3, MST1, MST1R, MSTO1, MSX1, MSX2, MT-CO1, MT-CYB, MT-ND1, MT-ND3,
MT-ND4, MT-ND4L, MT-ND5, MT-RNR1, MT-RNR2, MT-TA, MT-TC, MT-TF, MT-TH, MT-TL1, MT-TL2, MT-TN, MT-TP, MT-TQ, MT-TR, MT-TS2, MT-TT, MT-TV, MT-TW, MT-TY, MT1JP, MT1X, MT2A, MTA2, MTA3,
MTAP, MTARC1, MTARC2, MTATP6P1, MTATP8P1, MTBP, MTCH1, MTCH2, MTCL1, MTCO2P12, MTCO3P12, MTCP1, MTERF2, MTERF3, MTF1, MTF2, MTFMT, MTFR1, MTFR1L, MTFR2, MTG1, MTHFD1L, MTHFD2, MTHFD2L, MTHFR,
MTHFSD, MTMR10, MTMR12, MTMR14, MTMR2, MTMR3, MTMR4, MTMR7, MTMR9, MTND5P11, MTO1, MTOR, MTPN, MTRF1L, MTRFR, MTSS2, MTURN, MTUS2, MTX1, MTX3, MUC12-AS1, MUL1, MVB12A, MVB12B, MVD,
MXD1, MXD4, MXI1, MXRA8, MYADM, MYB, MYBBP1A, MYBL1, MYBL2, MYC, MYCBP, MYCBP2-AS1, MYCBPAP, MYCL, MYCNOS, MYDGF, MYEF2, MYH10, MYH14, MYH9, MYH9-DT, MYL11, MYL12-AS1, MYL12A, MYL12B,
MYL5, MYLIP, MYO10, MYO18A, MYO19, MYO1B, MYO1D, MYO3B-AS1, MYO5B, MYO6, MYO9A, MYO9B, MYOCD, MYOF, MYORG, MYPOP, MYRIP, MYSM1, MYZAP, MZT1, MZT2A, MZT2B, N4BP3, NAA10, NAA15,
NAA20, NAA25, NAA30, NAA40, NAA60, NAA80, NAALADL2, NAB2, NABP1, NABP2, NACA, NACC1, NADK, NADK2, NADSYN1, NAE1, NAGK, NAGLU, NAGPA, NAGPA-AS1, NAIF1, NALT1, NAMPT, NAMPT-AS1, NANS,
NAP1L1, NAP1L4, NAPA, NAPB, NAPEPLD, NAPG, NAPRT, NAPSA, NARF, NARF-AS2, NASP, NAT9, NATD1, NAV2, NAXE, NBEAL2, NBN, NBPF1, NBPF11, NBR2, NCAPD2, NCAPD3, NCAPG, NCAPG2, NCBP1,
NCBP3, NCDN, NCK2, NCKAP1, NCKAP5L, NCOA1, NCOA2, NCOA3, NCOA4, NCOA5, NCOA6, NCOR2, NCR3LG1, NDC1, NDE1, NDEL1, NDFIP2, NDFIP2-AS1, NDNF, NDOR1, NDRG1, NDRG2, NDRG4, NDST2, NDUFA10,
NDUFA11, NDUFA12, NDUFA3, NDUFA6, NDUFA6-DT, NDUFAF4, NDUFAF6, NDUFAF8, NDUFB1, NDUFB10, NDUFB4, NDUFB5, NDUFC1, NDUFS1, NDUFS3, NDUFS5, NDUFS7, NDUFS8, NDUFV1, NDUFV1-DT, NDUFV2, NDUFV2-AS1, NEBL, NECAB3, NECAP2,
NECTIN2, NEDD4L, NEDD9, NEGR1, NEIL2, NEK2, NEK2-DT, NEK3, NEK7, NELFA, NELFB, NELFCD, NELFE, NELL2, NEMP1, NEMP2, NEMP2-DT, NENF, NEPRO-AS1, NEU1, NEURL2, NEUROG2-AS1, NEUROG3, NF1, NF2,
NFAT5, NFATC1, NFATC2IP, NFATC3, NFATC4, NFE2, NFE2L1, NFE2L1-DT, NFIB, NFIC, NFIX, NFKB1, NFKB2, NFKBIA, NFKBIE, NFKBIZ, NFRKB, NFS1, NFYA, NFYB, NFYC, NHERF1, NHLRC2, NHLRC3, NHP2,
NHS, NHSL1, NIF3L1, NIFK, NIN, NIP7, NIPA2, NIPAL1, NIPAL2, NIPAL3, NIPAL4, NIPSNAP1, NIPSNAP2, NISCH, NKAIN1, NKAPD1, NKAPL, NKAPP1, NKD1, NKD2, NKILA, NKIRAS1, NKPD1, NKTR, NKX6-1,
NLE1, NLGN2, NLK, NLN, NMB, NMD3, NME1, NME1-NME2, NME6, NMRAL1, NMRK1, NMT1, NMT2, NMUR1, NNMT, NOB1, NOC3L, NOC4L, NODAL, NOG, NOL11, NOL6, NOL9, NOP10, NOP14,
NOP16, NOP53, NOP53-AS1, NOP56, NOP58, NOP9, NORAD, NOS1AP, NOSIP, NOTCH1, NOTUM, NOX4, NOXA1, NPAS1, NPAS2, NPDC1, NPEPPS, NPHP1, NPHP4, NPHS1, NPIPB2, NPLOC4, NPRL2, NPTN, NQO1-AS1,
NQO2, NQO2-AS1, NR0B2, NR1D1, NR1D2, NR1H3, NR2C2, NR2C2AP, NR2F6, NR3C1, NR3C2, NR4A1, NR4A2, NR4A3, NR6A1, NRBF2, NRBP1, NRBP2, NRCAM, NRDC, NREP, NRF1, NRG1, NRG2, NRG3,
NRGN, NRIP1, NRL, NRM, NRP1, NRSN1, NRSN2-AS1, NRXN2, NSA2, NSD2, NSD3, NSDHL, NSFL1C, NSMAF, NSMF, NSRP1, NSUN2, NSUN7, NT5C2, NT5C3A, NT5C3B, NT5DC3, NT5DC4, NT5M, NTAN1,
NTAQ1, NTHL1, NTM, NTMT1, NTMT2, NTNG2, NUAK2, NUB1, NUBP1, NUBP2, NUBPL, NUCB1, NUCKS1, NUCLEOLIN, NUDC, NUDCD1, NUDCD3, NUDT1, NUDT14, NUDT15, NUDT16, NUDT16-DT, NUDT16L1, NUDT16L2P, NUDT18,
NUDT2, NUDT22, NUDT3, NUDT4, NUDT7, NUDT8, NUF2, NUMA1, NUP107, NUP133, NUP160, NUP188, NUP214, NUP42, NUP50, NUP50-DT, NUP54, NUP62, NUP62CL, NUP93, NUP93-DT, NUS1, NUSAP1, NUTM1, NVL,
NXF1, NXN, NXT1, OAF, OARD1, OAZ1, OAZ3, OBSL1, OCEL1, OCIAD1, OCIAD2, ODAD1, ODC1, ODF2, ODR4, OGA, OGDHL, OGFOD2, OGFOD3, OGFR, OIP5, OIP5-AS1, OLA1, OLFM2, OLFML2B,
OLIG1, OLMALINC, ONECUT2, OPA3, OPLAH, OPN3, ORAI1, ORC2, ORC3, ORC4, ORC6, ORMDL1, ORMDL2, ORMDL3, OS9, OSBP, OSBP2, OSBPL10, OSBPL5, OSBPL8, OSBPL9, OSCAR, OSCP1, OSER1, OSER1-DT,
OSGEPL1, OSGEPL1-AS1, OSGIN1, OSGIN2, OSR2, OST4, OSTF1, OTUB1, OTUD1, OTUD3, OTUD4, OTUD5, OTUD6B, OTUD6B-AS1, OTUD7A, OTULIN, OTULIN-DT, OTX1, OTX2, OXNAD1, P2RX4, P3H1, P3H2-AS1, P3R3URF, P3R3URF-PIK3R3,
P4HB, P4HTM, PA2G4, PAAF1, PABIR2, PABPC1, PABPC4, PABPN1, PACRG, PACS1, PACS2, PACSIN3, PAF1, PAFAH1B2, PAFAH1B3, PAFAH2, PAG1, PAICS, PAIP1, PAIP2B, PAK2, PAK4, PALD1, PALLD, PALM2,
PALM2AKAP2, PALM3, PALS1, PAM, PAM16, PAN2, PAN3, PANK1-AS1, PANK2, PANK3, PANX1, PAPOLA, PAPOLB, PAPOLG, PAPSS1, PAQR3, PAQR5, PAQR5-DT, PAQR8, PAQR9, PAQR9-AS1, PARAIL, PARD3, PARD6A, PARD6B,
PARL, PARN, PARP1, PARP10, PARP2, PARP3, PARP6, PARP8, PARS2, PASK, PATJ, PATL1, PATL1-DT, PATZ1, PAX9, PAXBP1, PAXBP1-AS1, PAXIP1, PAXIP1-DT, PBLD, PBRM1, PBX1, PBX2, PBX3, PBX4,
PC, PCBD2, PCBP1-AS1, PCBP2, PCCA, PCCB, PCDH1, PCDH12, PCDH7, PCDH9, PCDHGC3, PCED1B, PCF11, PCGF1, PCGF3, PCGF3-AS1, PCGF5, PCID2, PCIF1, PCK2, PCLAF, PCM1, PCMTD1, PCNA, PCNT,
PCNX4, PCNX4-DT, PCSK1, PCSK4, PCSK7, PCTP, PCYOX1L, PCYT2, PDCD2, PDCD2L, PDCD4, PDCD5, PDCD6, PDCL, PDCL3, PDE4A, PDE4B, PDE4C, PDE4D, PDE4D-AS1, PDE5A, PDE6D, PDE7A, PDE8A, PDF,
PDGFA, PDGFD, PDGFRB, PDHA1, PDHX, PDIA3, PDIA4, PDIA6, PDIK1L, PDK1, PDK2, PDK3, PDLIM2, PDLIM4, PDLIM7, PDP1, PDPK1, PDPR2P, PDRG1, PDS5A, PDS5B, PDXDC1, PDXDC2P, PDXDC2P-NPIPB14P, PDXK,
PDXP, PDXP-DT, PDYN-AS1, PDZD11, PDZD2, PDZD8, PDZRN3, PEAK1, PEDS1, PEDS1-UBE2V1, PELI1, PELO-AS1, PELP1, PELP1-DT, PEMT, PEPD, PER1, PER3, PET100, PET117, PEX1, PEX10, PEX16, PEX19, PEX2
